# sterol biosynthetic process

Organism: Bos taurus
Source: Gene Ontology annotations
Aspect: biological process
Evidence codes: IBA biological aspect of ancestor; IEA electronic annotation

The chemical reactions and pathways resulting in the formation of sterols, steroids with one or more hydroxyl groups and a hydrocarbon side-chain in the molecule.

Genes annotated directly (1):
- HMGCR (3-hydroxy-3-methylglutaryl-CoA reductase): involved in, IBA

Genes annotated directly: involved in, IEA (5):
LBR, DHCR7, PMVK, SQLE, TM7SF2

Further genes annotated to more specific terms (12):
- ARV1 (ARV1 homolog, fatty acid homeostasis modulator)
- DHCR24 (24-dehydrocholesterol reductase)
- EBP (EBP cholestenol delta-isomerase)
- FDFT1 (farnesyl-diphosphate farnesyltransferase 1)
- FDPS (farnesyl diphosphate synthase)
- G6PD (glucose-6-phosphate dehydrogenase)
- INSIG1 (insulin induced gene 1)
- INSIG2 (insulin induced gene 2)
- LSS (lanosterol synthase)
- MVD (mevalonate diphosphate decarboxylase)
- MVK (mevalonate kinase)
- NSDHL (NAD(P) dependent steroid dehydrogenase-like)

Identifier: GO:0016126
Synonyms: sterol anabolism; sterol biosynthesis; sterol formation; sterol synthesis
Parent terms: is a steroid biosynthetic process; is a sterol metabolic process
Child terms with annotated genes: cholesterol biosynthetic process (17); zymosterol biosynthetic process (8)
